# GO0071577 zinc ion transmembrane transport

Organism: Homo sapiens
Source: miEAA, miRWalk GO mature

microRNAs (21):
hsa-miR-33a-5p, hsa-miR-423-3p, hsa-miR-361-5p, hsa-let-7d-5p, hsa-miR-16-5p, hsa-miR-215-5p, hsa-miR-374b-5p, hsa-miR-15b-5p, hsa-miR-484, hsa-miR-218-5p, hsa-miR-192-5p, hsa-miR-877-5p, hsa-miR-155-5p, hsa-miR-9-5p, hsa-miR-96-5p, hsa-miR-32-5p, hsa-miR-24-3p, hsa-miR-26b-5p, hsa-miR-1-3p, hsa-miR-122-5p, hsa-miR-30c-5p
